Gene set: hsa-miR-3657
Species: Homo sapiens
Database: Harmonizome dataset TargetScan Predicted Nonconserved microRNA Targets
Link: http://www.targetscan.org/cgi-bin/targetscan/vert_70/targetscan.cgi?mirg=hsa-miR-3657
Set type: microRNA
Association: target gene-microRNA associations predicted using nonconserved miRNA seed sequences
Measurement: association by computational motif search

Genes (350):
MMP13, RRAGD, CHORDC1, RAB4A, PIGM, PPP1R14D, LILRA5, RBM15B, RCBTB1, SMUG1, PDLIM3, MTTP, BIRC3, CCL23, DDX20, CTSS, DTWD1, PLB1, ZNF350, GCSAM, POU5F1B, ZKSCAN3, C5orf24, NCSTN, ERAS,
CTXN2, EFS, CCDC116, PRPF31, BMP6, CD276, MASP1, DRG2, PAX6, RAD21, AWAT1, TRIM4, ZKSCAN8, STYK1, TOR2A, IRF6, SLC12A3, SGSM3, CFAP90, TYW2, USF2, TMEM61, NPAS2, ADAT3, FADS1,
GARIN1B, ZNF619, PLEKHG7, GLP1R, KALRN, RND2, FIGNL1, KLHL38, C10orf105, ZNF516, SAA2-SAA4, COMTD1, CETN1, SHFL, SIGLEC14, ITGA11, SAA4, BAX, ALDH1A3, ABCA3, C19orf53, TRIM50, ADPRHL1, SYNDIG1, RBP3,
STX4, DOHH, SLC16A6, SLC6A4, FSTL4, CARD11, KRTAP1-5, PEX11G, AHSA2P, ACP3, LZTS1, SHISA9, C11orf21, SLC22A13, MEN1, DDIT4, ZBTB42, PHETA1, GLUD1, CHAF1B, TRMT10A, GNB3, ANGPTL4, CCR9, CTDNEP1,
MSX2, TRIM65, DIPK2B, RECQL5, STK24, CFHR5, KIRREL3, SEMA6A, PDZD7, KCNIP3, KCNE3, DNAJC25-GNG10, GNG10, PLCB3, TIMM13, PRDM4, NPLOC4, COL17A1, MYLK2, PHAF1, TMED5, NT5DC1, DNAI4, DNAL4, NUTM2G,
F7, LMBR1, ADGRG1, FTCD, SURF6, RTP1, SLC6A3, RIOX2, ARSD, UBASH3A, ALPG, TBC1D13, MBNL2, PATE4, AP1M1, NME9, RUSC2, PCTP, GPR82, RXRB, CTSG, SNX29, WDR81, RNFT2, CLCN4,
GPR160, ANKRD11, ALPK1, GPR156, LOC100130451, PPP2R2B, FAM227A, GREM2, NOL10, ZBED1, SEM1, SIM1, SLC47A2, SGSH, NIPAL4, NHSL1, SUGP2, MAP3K14, KCNA7, NLGN2, SUPT6H, PDZD2, PAX8, RSPO4, TMEM151B,
ZBTB5, NLRC3, ATP5MF-PTCD1, ETNK2, CYP1B1, ADCK2, UBL4A, BST2, LOC400736, SMYD5, PRDM8, MINK1, DLGAP1, PGPEP1, CELSR3, GPX8, PRAMEF14, PTCD1, SPARC, EPHX3, CDC42BPB, CCT5, SLC35C1, OPRL1, SLC25A23,
IL34, TEC, FLNC, UBIAD1, SHISA6, ATP6V1C2, ZNF146, COL26A1, GBP1, SGSM2, CDKN1A, PIK3CG, MAK, WSCD1, RNF121, PEX2, EBF1, TGFBR2, PLA2G2F, ZNF25, C2CD4C, RBM43, ACTR5, RAB3GAP1, THAP3,
KHDRBS1, WDR1, IYD, DRD1, REXO1L1P, FLJ22184, COL23A1, FNBP1, RRN3, AKR1E2, RAB37, LASP1, MACO1, PSME3IP1, PAX3, RAP2B, ST18, TSC22D3, CCDC85A, C19orf38, FBXW2, TMEM179, SETD4, KRTAP4-5, GRID2IP,
WSB1, ICOS, KLHDC8B, PAG1, CD44, LRRC47, ABCB8, MECP2, TLE3, RHOU, RABIF, JADE3, CDH13, GABRG2, CC2D1B, CCNJL, CYP27C1, ZSCAN30, CARM1, CHST6, DAND5, EIF4H, NLGN4Y, RHOBTB2, SLC39A11,
ANKFY1, LYPD5, KLHDC7A, GJB7, ATG7, NENF, APOL6, TSN, PLA2G4E, CHST15, DDB2, CIITA, GYPA, CXCL5, INSR, ZBTB46, HTR1D, CA12, C21orf58, ELF4, SS18, DBNDD1, CNGB1, ADAMTS14, OLIG2,
MARCHF4, NCOA7, SLC11A1, UBR2, CLDN19, OPA3, RNF207, FAM114A2, CWC25, TIGD3, ANO2, SLC24A1, AFF2, GRPR, RNPEPL1, CLCN6, TMEM92, IGDCC3, ALG3, SFXN3, ZNF662, ETV6, ATG4B, PRR35, PLIN1,
CEP164, NUDT11, EFNB3, MRPL52, TMEM127, CLDN2, PODNL1, NEDD8, FZD8, UQCC6, NSL1, PPM1H, C14orf180, ZNF746, PLA2G15, FNIP2, C1QC, ENO4, FAIM2, ZBTB24, MTCH1, CMKLR1, STARD5, MRPL17, ZNF285
